Organism: Homo sapiens
Source: MSigDB 2026.2.Hs, GO biological process

Members (26):
SFRP1, SETD1A, FOXC1, PRKDC, OSM, ITCH, MLLT3, HOXB4, HSPA9, N4BP2L2, TCF15, YTHDF2, LMBR1L, METTL3, UFL1, TMSB4X, KAT5, ACE, ABL1, PUS7, SP7, NFE2L2, BATF, EIF2AK2, TP53,
MEOX1

Set: GOBP_HEMATOPOIETIC_STEM_CELL_DIFFERENTIATION
hematopoietic stem cell differentiation
Exact source: GO:0060218
